Out-toeing
Homo sapiens, Human Phenotype Ontology gene annotations

The feet turn excessively outward when walking, caused by a rotational variation in the leg.

Identifier: HP:6001056
Synonyms: Duck feet; External rotated feet; Toeing out
Parent terms: is a Gait disturbance

Genes with this phenotype in their diseases (1):
- TGFB1 (transforming growth factor beta 1): Camurati-Engelmann disease (OMIM:131300)
